Organism: Homo sapiens
Source: GTRD 20.06 (part 2 of 11)
Method: at least one ChIP-seq meta-cluster of the factor in the promoter, -1000 to +100 bp from the transcription start site

Bound genes, continued:
LOC105373100 ENSG00000267706 ST6GAL1 SNORD49A RN7SKP21 RAI14 TENT5A ZNF181 FAM229B UBE2W AC105105.3 GBP3 RNFT1-DT LINC01128 TMEM182 RNU5F-7P ENSG00000229052 DNAI2 LY6G5C AP000692.2 LSM3 DICER1-AS1 PIP5K1C KPNA1 ENSG00000255513
PRKAB1 MRNIP ZC3H12D LHFPL2 PHF12 LINC02563 ENSG00000237169 DNAAF4-CCPG1 CLCN6 SPDYE4 ARL16 ENSG00000277553 C11orf71 PSMA4 SH3PXD2B AL450468.2 INKA1 ENSG00000232765 SERPIND1 MAPKAPK5P1 IKZF3 ENSG00000225904 RPL29 TMC2 ATP10A
SEMA4G ZNF77 BBS5 AL136301.1 LRSAM1 ENSG00000232909 ZNF358 MIR3650 AC015909.4 MIR150 OR2F1 LINC02498 AC019080.5 MIR4259 EPHX2 MAP6D1 DAB1-AS1 SLC1A7 ZAP70 PDK1 ENSG00000256372 FBXO46 MIR3155B ZNF322 ENSG00000272617
FAM171A2 MBLAC2 SCAMP1 ENSG00000227370 LOC124902694 RP2 SERPINB7 LOC105378073 LOC100507053 MIR1279 AC011731.1 TP53RK PRICKLE3 ENSG00000258982 LOC117779438 PYM1 SNRPB2 ENSG00000257379 LOC102724446 AC091182.2 FIGN SNORD50B VWA5A MIR200B ENSG00000245768
ENSG00000279002 SEPTIN1 NNT OR4S1 AC114401.1 ZNF709 DUXAP11 MAGEB3 AL133467.4 GDA ENSG00000247844 RPL23AP94 PREP-AS1 ENSG00000276302 TOB1 ZMIZ1-AS1 ANGPT2 SEPTIN12 AC079793.1 RN7SL326P AL133320.2 TMA7 ASCC2 CELSR1 SBK1
SRR MIR3926-1 AC023511.1 LINC02980 A2MP1 ENSG00000262633 SENP2 RAB9A ENSG00000258793 ENSG00000217067 ENSG00000236375 H2AZ2 SLC35F6 SLC60A2 MRPL51 ENSG00000245904 PAOX SNORA9 MRPL24 DDX19A MIR3678 ENSG00000235701 AC103409.1 RN7SL847P CCNK
AC008808.2 PRM2 LINC01482 MIR4665 ENSG00000283491 RHBG ENSG00000234265 ARL6IP6 CDKN2B-AS1 RN7SKP188 ENSG00000232098 FGF13 AC005828.4 AL118558.3 AL445307.1 LOC124903101 RBM10 AC011379.1 AFAP1 ZNF683 DNAJC1 TMX1 ENSG00000231293 CPSF6 E2F3
RPL29P1 SMIM13 ENSG00000277502 SLC7A2 NABP1 BCL6B LINC02274 ENSG00000267526 MRPL37 CIMAP1B TFCP2 LETMD1 AL451070.1 TRIM47 ENSG00000279461 ENSG00000205716 CHILL1 AC009075.1 MESTIT1 BBS4 ENSG00000273904 ENSG00000230807 AC114341.1 ENSG00000267797 ENSG00000261369
RPS12P29 SVOPL SYT7 RBFOX1 AC011484.1 RNU6-881P CAPZA1 MIR30C1 AC022395.1 ENSG00000277737 AL356414.1 LINC01511 APOE LIPC ENSG00000235674 AP001330.4 ENSG00000279886 SSU72 ENSG00000267699 TIFAB-AS1 SIRT3 MIR1249 ATF7IP2 RNU11-6P COX7A2L
ENSG00000232467 SLC17A6 LUM AL121890.3 POLR1C KCND1 CASP6 MIR378D2HG ERVFRD-1 RDH8 ENSG00000230124 OLMALINC POLR3H LOC102723690 FSTL3 MIR4525 REEP3 LOC124900398 GLB1 RBMX2 ENSG00000224441 TMTC4 TBP ENSG00000246898 SLFN11
ENSG00000259053 PSMC4 ENSG00000232196 MFAP3 AC022726.1 CYREN ENSG00000227938 AC008937.1 AC012368.1 NRP2 ENSG00000268991 MRPL20-AS1 SKIC3 PLK5 IRAG2 DNAJA2 MIR5583-1 AC139768.1 AC009034.1 ALB SMIM10L2A ENSG00000259848 ENSG00000239944 PPP1R1A LINGO4
SLC5A9 RPL24 UTP14A PSMB4 ENSG00000230500 HNRNPDL CLEC4D MIR548AK ENSG00000225938 CALCRL PHACTR4 ENSG00000232114 H2BC21 MXRA7 NTAN1 SLC48A1 SF3A3P1 FDPS PAX8 OLA1P2 ASS1P12 ENSG00000257773 AC022154.1 ENSG00000266086 RNU6-1004P
PSMA2 ENSG00000243243 TP63 AC068987.2 RPL36A-HNRNPH2 CEACAM1 ENSG00000204872 INMT ARMC9 MTCH1 TFB2MP1 UTP23 KLRC4 OR6Q1 RPL36AP54 ALK KDM4C TXNRD1-AS1 G6PC3 CTSE KCNG1 PTGFRN TRIB2 CCDC159 BBOX1-AS1
MAP3K3 SYT5 RNF19A RPS4Y1P1 MIR4693 CLEC4M C20orf144 UICLM ILRUN-AS1 UBR4 AFG2A ETFB ENSG00000237705 AOAH SLC35F2 AL357052.1 STON1 KPNA2 RN7SL648P MESD NCBP2 RABGAP1 AC023509.3 ENSG00000255141 NOTCH4
MAPK1 FOCAD-AS1 SDHD AP003550.1 ENSG00000229473 SNORD35B ENSG00000263606 AL160271.2 GRM7-AS3 TMC5 ENSG00000276884 TPI1P2 ENSG00000226405 MTCO1P3 NDUFS5P6 RAMAC RPSAP60 SNORD43 TTC28-AS1 AC009093.4 AC090337.1 ENSG00000255471 ZNF681 TRBV20-1 PRKAR1A
SAA4 TMPRSS6 ENSG00000257820 MRPL54 AC091180.3 TMTC3 TJP3 TRBV12-5 GMNC MAP3K14 ZBTB21 AC016737.2 SNORD1A CRTC1 ENSG00000271536 AC023906.3 AIP MYL12-AS1 NIPSNAP3B ZNF862 ERCC6L AL021937.4 ABCB10 USP45 C8orf49
ENSG00000232979 SNRPG GLDC LINC02236 IGHV3-54 ATL3 IGFBP7-AS1 CAPS AC099681.2 C4orf46 EXOSC2 MIR22HG PRMT1 TPPP2 LOC105371773 RNA5SP492 MIR4437 ACKR3 NMT1 AC090229.1 AL732292.2 FOXM1 SLC2A11 ENSG00000230525 AC010632.1
ANKRD11 MAP3K9 ZNF493 BEND7 TRAJ26 ENSG00000278283 AC092332.1 FZD10-AS1 MRPL38 APPL2 ZCRB1 LSM14B DAO SZRD1 MIR196A2 AKT1 BTNL12P ENSG00000242683 RPL30 RPSAP11 AL583810.3 SMYD3-AS1 PABPC1 ENSG00000256843 ZNF30
GCHFR ABHD14B NUP93-DT CHCHD10 ENSG00000248942 RPL29P34 MARCHF7 ENSG00000249599 CXCL17 LOC122455340 ENSG00000276229 RBM14 AC092546.1 AC092431.1 AL354707.1 LINC01640 RPSAP4 MIR125B1 LINC01217 ING4 DBNDD2 ENSG00000258290 BHMT2 MRPL36 AL512770.1
TNFAIP1 ENSG00000238278 ENSG00000237074 FAM86HP FLYWCH2 BEST3 GKAP1 THAP3 TRAJ1 IZUMO4 AADACL2 ENSG00000267282 DYNC2I1 AC119427.1 CIMAP1C AC127024.2 PER2 ENSG00000187534 ENSG00000236535 CLNS1AP1 AC099508.1 ARL1 ARPIN EXD2 SFRP2
ADGRF3 LINC02872 RNU6-479P ENSG00000261039 DLEU1-AS1 RPL7AP5 CPNE7 TMEM26 ENSG00000235219 RPL30P12 AL450442.1 MIR1295A DUS2 CAPS2 RNA5SP464 YES1 ACYP1 SZT2-AS1 RNF44 CPS1-IT1 LDHD ZPR1 ASB2 ENSG00000235095 SIGLEC7
RNU6-971P ENSG00000248192 AC025271.3 RAVER1 HCG27 ENSG00000204709 ENSG00000275254 CATIP-AS1 CCDC71 LOC124900325 AC104233.1 HGSNAT CLDN4 AL022315.1 XPO1 GABRB3 SNX8 RBSN PLCD3 HCG15 MIR1226 SACK1D PRKAG3 ENSG00000231160 EXOSC9
UQCRFS1-DT SEPTIN7P1 MIR4327 MTATP6P17 LOC101927839 ZNF410 ENSG00000267658 KDM6A PLA2G4C AL356489.1 DRC12 ENSG00000224556 RNASEH2C ARHGAP32 ENSG00000261514 MCF2L2P1 BNIP3P35 CCDC88A TARS2 H1-5 AC134312.6 LOC124900179 AC091820.2 APOD ENSG00000271784
BCAT1 AF186192.1 SPACA5 PLEKHG4 PRSS41 AGAP1 CCL5-AS1 ENSG00000279933 CWC15 MPC1L DNASE1L1 B4GALT4-AS1 SNAPC1 ANGEL2 ENSG00000283156 SEMA4B ZBTB17 DXO BLID LINC01637 TRIM41 ENSG00000283257 TRDJ2 NECAP1P2 ESRRG
PJA1 PPIA ENSG00000004866 KRT8P3 CCDC28A MTRF1 COL1A2 SNORD3J ACVR2B URI1 SLC7A5 STON2 DHODH CCL1 DSP OR1A2 GNA13 ENSG00000233081 NFE2L2 FAM221A AC016813.1 PHF21A RIPOR3-AS1 PDX1 DECR1
LRRC57 RNU4-57P ZNF302 C17orf114 AC144831.1 ENSG00000230913 CD99P1 SNORD101 CSMD1 CDK8 UBL5 C19orf33 AC080013.6 CPD TLR2 ARHGAP24 ENSG00000270802 ENSG00000271849 ENSG00000235079 LOC124900296 RPL21P14 PLIN1 COPA LOC124900268 REG3A
TLX3 IDH1 ODC1 ENSG00000278924 POLE2 RNU4-49P ENSG00000275161 ENSG00000237264 RNU6-22P TGFB2 IGHD3-3 AC015961.2 RN7SL760P TEX15 SHQ1 NT5C3B PLPP1 TIMM8A SNORD13P3 PGM2 MIR585 CACNA2D1 SMAP1 ZNF256 PIP4K2C
UCA1 FKBP1A TMEM38A DNM1P33 RNU6-464P C2orf80 MEOX1 AL136982.7 HLA-V ENSG00000249047 RAB27A GTF3A ENSG00000279235 MTCYBP17 AL133167.1 AC009831.1 NEUROD2 MAP3K20-AS1 RAB4A-AS1 LINC02615 AL096701.3 ENSG00000182621 MIR6737 RNU6-1247P ZNF354A
MT-ND5 CCDC106 SCARNA20 AC025262.1 LY75-CD302 TMTC2 RBM45 IPO5 C10orf90 LINC00324 STAM-DT AC003102.1 TBX19 ENSG00000278909 ENSG00000253819 KIAA1586 SLC45A3 COLEC11 CLPB CIC ZNF598 ENSG00000250705 FIP1L1 TSGA10 NCAPD3
ENSG00000250074 C11orf24 ENSG00000242770 USF1P1 LOC105374971 DCPH1 WDFY3-AS2 KLHL8 MANEA-DT LSM10 AC022915.3 SNORD110 POLA2 METTL5 TNIP3 PRMT3 ACIN1 ENSG00000268053 LOC124905171 LAMP1 MANEA ARSB LINC02153 SOWAHB PAFAH1B1
AL161756.1 AL445490.1 SLC2A3 NUDT16L2P TRPC1 ENSG00000258186 RN7SL734P ENSG00000265982 CPEB1-AS1 SEC24A STX5 LINC02550 FLVCR1 KIAA1191 ENSG00000235082 ASL NDUFS1 LSM4 AC090260.1 ENSG00000279498 OR51E2 ENSG00000267322 UBXN1 DNAAF19 ENSG00000280217
UCHL1 LOC101927847 STK17A ATP2B2-IT1 ENSG00000212978 ENSG00000263146 PHB1 UGDH GAPDHP22 ENSG00000261226 MARCHF5 MRPL44 UNC45A KRT42P UGDH-AS1 ENSG00000261604 LINC03018 VNN1 AF129075.2 SNHG25 ENSG00000258741 AC087516.1 ENSG00000258384 AC011601.1 ENSG00000198948
VCF1 MIR491 BSDC1 MAP2K3 POMT1 DCN ERCC5 ATRAID PPP2R3B VSTM2L OR10J6P ENSG00000280010 UBAC2-AS1 ENSG00000280245 LINC01567 MTNAP1 L3HYPDH ENSG00000235943 AL390243.1 ENSG00000255390 ENSG00000267518 AL355075.2 ENSG00000255198 ENSG00000270427 ENSG00000276470
GNGT2 AC025034.1 PNPLA3 MRTFA-AS1 AL354733.2 LRP12 SYTL3 ZCCHC10 LINC01559 CHRNA10 RPL21P42 PROX1-AS1 PDE7B-AS1 ENSG00000258728 ENSG00000213423 ZSCAN9 MPV17L ANKRD2 AL355314.2 MFN1 LRPPRC SPESP1 RN7SL653P ENSG00000261915 ZMYND11
FAM20C ENSG00000232486 GTF2A1 MFAP2 AL807761.3 ENSG00000230091 GATA4 AP001046.1 ENSG00000280070 FLCN ENSG00000226536 LMNB2 ENSG00000279459 ENSG00000230249 LAMP3 ELOCP31 USP54 LINC00609 MBTPS2 MIR26A1 AC009318.3 ASCL4 BMP3 RPL4P4 RNA5SP302
TRAPPC9 EMILIN1 RPP38 CETP ZMYM1 AC084116.1 RNU6-1161P TSGA13 SNORD115-46 PDIK1L ENSG00000258537 KDM3A IGHV3-33-2 ZNF787 CLASRP MTATP6P14 ENSG00000137843 RAB22A ENSG00000274664 SNORD58B LOC124900177 HMMR USP7 FRS3 SPIN3
RNU6-880P CCDC15 MIR1301 P2RY13 LOC100533670 ENSG00000230715 SGMS2 ZNF211 ENSG00000247699 CLCN3 APH1A ENSG00000274680 EME1 OR7E47P ARL8B LOC105374428 ENSG00000233656 HTATSF1 TPRXL ZFP90 ENSG00000228261 AC087854.1 LAIR1 CFAP299 ENSG00000229988
HSPB3 IQCN MIR219A1 ENSG00000205822 KAT6A CNTNAP5-DT SMG7-AS1 RPS2P33 CIROP ENSG00000218803 ZNF446 ENSG00000248996 HSPA1B FIZ1 LMOD1 TRIM39 PRR4 USP38-DT ANXA2 UQCR11 FRS2 LINC00940 ENSG00000280377 TSNAX-DT TRIM6-TRIM34
MT-ND3 ATP2A3 TPST1 AC026782.2 FAM228B GREM1-AS1 CASC11 ITGB1-DT LRR1 HOXA6 PSMD4 ENSG00000232491 RGCC ENSG00000255585 SNORD65 AC090193.1 SLC25A5 LOC124900533 MIR325HG RNU6-117P ENSG00000200475 DGKI HSPA2 RNU2-46P SLC4A8-AS1
RBM15 SNORA63C DNM1P47 C1QC MIR3202-2 MIR6864 BNIP3P11 AC241644.1 ORC2 ETV1 FBXO31 ENSG00000255221 CDC7 ENSG00000261220 TPM3P9 SPMAP2L SNRPC ENSG00000281137 MBNL3 MAP3K19 AL078645.1 LRRC24 ENSG00000242314 AL049794.2 CCL18
GFOD2 ENSG00000279655 AC092807.3 LINC01465 LINC00665 RNU6-1079P RGL3 ENSG00000255819 BAG5 DIPK1A OR5J7P PCMT1 RBBP6 ENSG00000231840 SNX11 LINC02620 PLLP GCG H2BC10 PDAP1 ENSG00000258895 Vault-3 ENSG00000234690 LVRN MCM4
ENSG00000254708 ENSG00000224078 CLCN4 ENSG00000279862 PDPR2P GLI4 RNU6-441P MIR3667HG WFS1 ENSG00000279991 DDX59 LOC100289037 ZNF607 ENSG00000260342 ENSG00000217178 GPR180 HSPH1 WT1 AC023983.2 WDR17 RPL3P1 ENSG00000229288 AC026691.1 SCMH1 ENSG00000269806
ENSG00000249772 MDP1 AC120042.1 MS4A15 ENSG00000249786 BKGD OR8I1P ULBP2 ENSG00000256407 FABP5P13 RNU6-128P AL117332.1 LINC02534 ENSG00000258675 ENSG00000231793 CARD8-AS1 ENSG00000271949 KLHL9 C1R ENSG00000228288 PPIH ENSG00000268731 FAM163A SFT2D2 LOC100505985
CCNT1 PROSER1 ENSG00000225333 ADSL AC083900.1 DEPP1 RN7SL18P RNU6ATAC7P ENSG00000256637 AC012081.1 LOC652549 RN7SKP35 DGKG MARK3 RNU5E-1 CNOT9 NRAS ENSG00000254500 COL11A2 ADIPOR1 KLF2P2 AC129492.2 RPS2P50 MIR6735 RN7SKP7
SLC22A4 ZMAT2 AC008764.6 EPDR1 PAPSS2 ELOVL7 AC104036.1 CSF3 AC116348.3 ENSG00000232142 LRRC45 ENSG00000231933 ENSG00000258446 RNA5SP237 CAPN1-AS1 ENSG00000243694 CARS1-AS1 RABGEF1P2 CANX HOOK1 ENSG00000277511 ENSG00000275400 SCAMP5 LINC00851 GALNT7-DT
BTG2 MYH16 ENSG00000270562 ZNF776 OSR2 POP4 ENSG00000234680 LOC124904963 MIR6895 PARL JPH1 ENSG00000213946 ENSG00000235655 ENSG00000226461 TMEM72-AS1 FURIN LOC124900256 RNA5SP449 ENSG00000254699 HCCS-DT KCNMB2 PKIB BCL9L ENSG00000269945 NDRG2
EXTL1 ATP9B ENSG00000264920 FAM220A ENSG00000267140 RNU6-1189P BLMH AC105345.1 ENSG00000261553 ENSG00000257921 RNU4ATAC11P ENSG00000270711 RN7SL788P AC010132.1 FBLN5 OTUB1 ENSG00000100101 KLHL4 SIPA1L3 RPS27P30 PTHLH SHLD1 LOC100420066 AC005695.2 SLC35A1
AL358334.3 AL592071.1 ENSG00000249795 RNU6-1039P AL138916.1 CIAO1 ENSG00000235908 ERICH1 NCLN POLR2F FOXO3 AC124784.1 ANKRD11-AS3 ENSG00000263096 LOC124905067 AC018607.1 AC007496.1 ENSG00000278144 SECTM1 MLLT1 FBXW11P1 RASSF10 LRP5 GPATCH8 SNX30
LOC124900414 NSUN7 ENSG00000236060 VPS4B PSMA5 ENSG00000279665 RNU6-1224P AL031705.1 LINC01397 RPL29P2 LRRC25 PRSS37 FGF10 SETX ENSG00000233797 MIR520A CYP1A1 PWWP2B ENSG00000236008 ENSG00000280329 TTC23L LOC124900204 SPEF1 LINC02284 SULT2B1
DCP1A ASCC3 ENSG00000278863 RPS15AP30 ENSG00000228825 CDK4P1 PLRG1 GSTA5 ENSG00000236527 TSEN54 PSMC6 ENSG00000261886 ZNF625 TMEM51 PELO-AS1 MIR548AY MRPS25 AL160408.4 EXOC6 SNORD48 PRKAR2B ARSI ENSG00000260347 LATS1 MEF2C-AS1
ENSG00000271099 AC078882.1 MIR4276 LINC01348 APBA2 CHRNB4 AC009269.5 BAZ1A-AS1 LAMA3 AC084782.1 EPHX3 ENSG00000273171 RAET1L ZNF473-AS1 LOC100128833 ANXA4 BOD1L1 RNU6-898P TAFA2 CYP4F12 LYST H4C6 TPI1 KLK6 ACTL6A
U2AF1L4 ENSG00000267395 NXPH4 SMARCAD1 GCAWKR AC034198.2 APOLTP ENSG00000262294 MTCO1P31 AL929236.1 AC022001.3 ENSG00000111671 IDH3A RPS12P5 PLXNA3 PRRT3-AS1 RBBP8-AS1 EBLN3P CUL4A ACTA2 MC1R BTN2A1 ENSG00000268412 MICU3 SCARNA17
RPS8P9 AL353651.1 DNAJC12 PAPLN HOXD10 TRPC3 MGAT3 UCK2 ENSG00000256847 ENSG00000253966 ADAMTSL5 AC099794.1 SNORA59A ACOT6 LINC00343 AC022613.2 ENSG00000278754 SBK2 SRPX2 SAMD9L IL36R ENSG00000233929 LUC7L3 RILPL2 LINC01411
SLC37A3 ENSG00000262681 MRPL4 SYNE3-AS1 DYNC1H1 TOPORS PRO1804 CACHD1 AC096649.1 MIR1203 YAE1 PCAT18 ENSG00000225777 ENSG00000224092 PRICKLE2 AP003068.1 ENSG00000252804 OR52A5 FOXA2 MFSD8 MPDU1 U62317.2 SHISA5 LOC105371062 GASK1B-AS1
GPNMB PLVAP NXT1 LINC02658 ZNF454 PTGS2 NAV1 FANCL MGST2 FAM81A ZNF169 ASH2L PSMB3P2 ZNF827 RNU7-27P ENSG00000270513 RNU6-433P ENSG00000258051 AC090774.2 CIDECP2 C5orf58 GPM6B ITGA9 TADA1 AC010680.2
NISCH NDUFS4 RNU6-694P ENSG00000279164 EXOSC7 NREP HTR7P1 ANKRD13D EVL PLCH2 CLEC17A DCAF7 MIR3691 SERINC5 VIRMA-DT ABCA17P RPS11 CHRM4 PER1 AURKA ENSG00000202415 ZNF208 LPAR2 ENSG00000278952 ENSG00000257767
ENSG00000258325 BRCC3P1 MSH5 RNU6-666P ENSG00000267416 ENSG00000237784 GPR158 PIK3IP1 ATP1A3 MRPL22 NMBR AC090630.1 FPR1 ARID4B GRHPR ENSG00000239899 LOC124901995 RNU6-1042P AMMECR1L SNHG16 MYBPC2 IL36G ALG11 NAPB NIPAL1
ENSG00000257497 AL583722.1 FNDC1-AS1 SH3GLB2 RNU6-1157P GPR89P C10orf95-AS1 LINC00910 ENSG00000183055 AL358790.1 AL512656.1 MMS22L SON ENSG00000235685 AL049629.1 HMG20A ENSG00000240006 ARHGEF17-AS1 FSCN1 SLAIN2 AC079210.1 ERAL1 RC3H1 IFNGR2 CLN6
ENSG00000228709 DIO2 ANO9 TPX2 ENSG00000283208 FGD5 CASTOR1 LINC01750 C22orf23 DNM1L AL023881.1 LINC01337 RNU6-1298P ENSG00000283064 KIF1B NLN LOC100421273 AC023830.3 HSP90B3P AC026979.1 PAQR8 ENSG00000232525 BZW1-AS1 COL18A1-AS2 CALML4
ZNF804B CBX1 AC093911.1 NDRG4 ANKRD20A8P RNU6-1040P ENSG00000224555 RPL22P2 RPL34P9 RUSF1-DT ANXA5 LINC01304 ENSG00000248668 AL121672.3 SEC22B ENSG00000254879 GLB1L2 HLA-K LOC124902477 ENSG00000279403 AC009654.1 P3H2-AS1 ENSG00000245059 CELSR3 CCNL1
RLN1 LINC02279 ZFTRAF1 DLGAP2 ENSG00000228175 SACK1A MIR137HG GLT8D1 HERC5 AC027801.4 LINC00624 AC040904.1 RPL31P23 OAZ3 IFNAR1 RADIL AMD1 SYT8 SETD2 MIR5100 PPIL3 LSM2P1 TULP3 TLE6 LCE1D
AC069234.5 MIR1260B GAP43 ENSG00000267653 DDO ENSG00000260282 INO80B SUN1 DONSON DNAJC3-DT CEBPZ NHSL1 AGBL2 KIF13A UBE2D3 RTP3 B4GALNT3 SLC6A1 RPL21 NDUFA6 MREG ZNF295-AS1 ENSG00000250790 SETD4 ANXA2R
GTF2IP12 AKAP19 ARX NKX2-4 ENSG00000226659 PAFAH1B3 ARID2 MYH14 METTL1 ELOA ENSG00000251345 INTS5 CDC73 TAF9B FEM1B ENSG00000258685 KCNMA1 ENSG00000275359 ZNF830 RNU6-743P ENSG00000219284 GSTM1 AC010973.1 TNFRSF8 ITGB6
LINC01115 MIR1208 FAM222A-AS1 KANSL3 AL442071.1 PRRG2 CFDP1 TRMT5 LMAN1 KLRC1 ST6GALNAC1 SP140L PSMB5 TMEM232 EXD3 ATOSB HPS6 AC010536.2 TOPBP1 UBE2H HCFC2 AC103858.1 NRIP2 ATIC CD44
C17orf75 B3GALNT1 ENSG00000280717 ATAD5 ABCC5-AS1 MAN2C1 CLEC2B FAIM TEDC1 RN7SKP223 MAGI2-AS3 AC004494.1 DTD1 INMT-MINDY4 NAA60 RN7SL525P FBXW7 HNRNPD NRAL ENSG00000232504 ENSG00000246334 SNORA5B AC021237.1 LINC01884 ENSG00000279880
IMPACT WSB2 CYCSP52 EDC3 FUOM DBP MFAP5 ADAM9 LOC124904965 YTHDF2 ENSG00000265690 LOC124903436 NAA30 SRRM4 SPCS3-AS1 ZSCAN31 ENSG00000228173 ZNF839 ENSG00000264444 PDLIM4 ZSWIM2 BMP7 RFFL LOC107986749 AC060809.1
ENSG00000228340 AC010641.1 MIR4740 LOC124900369 RNU6-163P HAS3 SPN ENSG00000273784 SS18L2 OSR1 AC097641.2 AC020656.1 LINC03033 ENSG00000260549 DLGAP1-AS5 DCAF12 AC124276.1 ZNF143 SCNN1B ELK1 CRYGD RFK FGFR1 ENSG00000228360 GIGYF2
DPH1 CADM3 AC091163.1 SORBS1 PARD3B ENSG00000231579 PLB1 MIGA2 SAA2-SAA4 TRAJ7 RGS3 ENSG00000282827 ABCA2 XIAP LINC00607 HSPE1P19 MSN ARHGAP31-AS1 JMJD8 AL445288.1 MT-TW ENSG00000277465 ZFPM1 ENSG00000274845 LINC00426
TRIM59-IFT80 FGFBP2 LRRC58 IGHV7-4-1 TMCO4 DAZL CDK3 SYCP3 PGC COL4A3 PEMT SNORD73A AP001020.3 DNAJB14 STAM2 TBPL1 ENSG00000230118 MIR4424 ABCD4 ENSG00000231561 RPL9P33 PLSCR2 STYK1 LONP2 CDK4
IKZF1 ENSG00000279775 FAM3C BRPF1 EAPP FMR1 RNY1P9 ELAPOR2 RAMP1 RSPH4A AC138466.1 ARPC3 SNORA56 ENSG00000276664 TRAJ5 RUNX3 CCKBR BYSL AC099314.1 ARHGEF9 ENSG00000229143 GFRAL AC136475.5 MIR708 SCARNA2
GSX1 UFM1 CA14 MIR6788 ENSG00000228043 BAIAP2 MAF1 CENPU ENSG00000251437 B3GNT2 CC2D1A TRBJ2-1 ENSG00000263300 ALPK3 ENSG00000106540 RUFY4 RPS4XP18 ENSG00000259461 RNA5SP76 CNTN1 SCARA5 AC092813.2 ZNF511 ENSG00000270781 DLG1
AMY2B ENSG00000279584 TM4SF4 CERS1 ADCYAP1 LOC105370103 NOLC1 ENSG00000256007 RBBP9 KCNMB3 ABCA10 ENSG00000273806 ENSG00000252410 PNLIPRP1 HTRA1 TRBV6-6 AC105390.1 LOC124900310 AP001107.2 COX5B TMEM176B ARL5A ARHGAP11A ENSG00000224238 DDX59-AS1
UTS2 LOC102723324 ENSG00000257415 AC026471.1 KIAA2013 STK32C LOC107985020 SNHG33 ENSG00000240471 WFDC3 ESCO2 RNY4P25 ENSG00000227295 EMG1-1 ZNF474 ENSG00000271991 MOSPD1 ENSG00000259130 NR1H3 ATCAY PDCD6IPP2 RNF32 AL136164.4 AL139407.1 MIR151B
CD28 AP001363.1 SYN2 PRPF31 AC021594.2 COXFA4L3 PTPRK LOC101928844 ENSG00000236681 GMPPB MAPK9 LINC01353 AC107081.2 ENSG00000230287 PPP3CB-AS1 CNIH3 ZNF606 LENG8-AS1 CCDC38 ENSG00000279087 GPC6 CLMAT3 AP001972.2 RPS6P17 ENSG00000260410
PRKX ENSG00000251508 ENSG00000280178 AC084018.2 PAXBP1 APLN WDR86 COA6 ENSG00000235501 TRIM35 ENSG00000283228 MIR1976 LINC01366 LOC101929488 PAG1 KCTD9 C11orf91 NCBP1 ENSG00000259251 CHCT1 MIER2 LINC01572 ENSG00000237352 CDIP1 SAP30
KANTR RAB33A ENSG00000278989 SMG1P5 MZT2B RNU6-764P GRIK1-AS3 CSTB IL21-AS1 B3GALNT2 MRPS14 ADIPOR2 AGR3 ENSG00000271625 AC005546.1 RRAGD KC877392.1 GJD2-DT IFNK ENSG00000226976 NABP2 APOBEC3F SF3B1 ENSG00000279069 RPL7AP39
POLR2G LILRA2 ATP5MC3 LOC107985789 RN7SL577P AC005332.4 AC002044.1 ENSG00000224447 SSR4P1 LINC02619 TMEM47 PGCKA1 ENSG00000226314 ERMP1 PAPSS1 PGAM1P5 STING1 EGFLAM-AS5 EOGT AC005332.3 ASPHD2 AC002310.2 CUL7 TRAV26-1 NRP1
MED20 CARM1 AC006547.3 SCAANT1 RPL5P25 NBPF17P EDRF1-DT ENSG00000229385 MIR4512 CIB4 PCMTD2 AC002091.1 TAP2 LOC100419812 SNORA80B MIR345 ZC3H10 RNU6-382P ATP6V0E1P1 MIR561 ZSWIM7 ENSG00000224080 LOC100418959 AC007403.1 ENSG00000230433
TMEM278 TRAJ57 TMEM254 MAZ RSPH6A NUP98 ENSG00000242387 ACE NUP188 PEX11A SMDT1 PIGM TRIM26 ZNF717 ENSG00000241572 ENSG00000236850 ENSG00000236115 GIMAP1 HEATR3 CEP85 SYT4 CNOT8 ROR1 TMED3 AC008635.1
CPB2 SLC27A1 ENSG00000235491 STXBP6 GLTP ENSG00000238344 RNA5SP80 CUL3 ENSG00000235297 AK3P4 BX255923.1 RDH12 FZD7 ADRB1 SOX5-AS1 ERI2 AC079171.1 SETBP1-DT SLC35B1 TMEM214 TOGARAM2 ARID3A MCCC2 IFITM5 PIBF1
WDR91 MIR1322 ARMCX4 RTKN RIOX1 ASRGL1 SYCP2 ENSG00000269069 TROAP ENSG00000235629 AL359922.2 UTS2B MSC-AS1 CELF6 TFB1M AP003096.1 PRAG1 KHDRBS3 ENSG00000281359 AP001189.5 PIP5K1A ENSG00000218029 RNU6-1057P FKBP11 ACADS
BCO2 LRRC32-AS1 PCARE GALNT17 AC124283.1 RNA5SP334 ENSG00000225807 HSPA4L AC008551.1 FCHSD1 PLXNA2 FAM20A AL357033.1 SNN ZNF578 GTF2H1 MPV17L2 C17orf58 ENSG00000276805 ENSG00000211673 AC107375.1 RFX8 SLC25A51 ENSG00000230084 EFHD1
PARD6A SELENON GALNT15 LIN7A TRPM7 ENSG00000259367 ENSG00000249898 ADAM22 PLA2G4F RBM17 LINC02729 AC010761.6 PHKG1 BTN1A1 LINC02614 MIR3181 ENSG00000277427 HS1BP3 ENSG00000230834 MAP2K5 SNORD20 HMGN1P32 PDE4DIP PRPF38A ENSG00000277524
PHKA1 RPL23P3 CASTOR3P MIR548X2 AC009522.1 SEC14L5 MIR6068 SPRTN CEACAM3 MARK2P12 SLC4A9 RNA5SP273 NHERF1 MTMR8 SCGB3A2 ENSG00000238168 ENSG00000283619 MERTK CAMSAP3 RAB13 ENSG00000280212 HSD17B11 MIR4435-2HG SLC16A2 LOC124900470
CENPQ CD19 CCDC61 RCC2P4 DAXX HCAR3 PRICKLE2-AS1 CROCCP3 AHSA2P TXN2 HHATL ENSG00000253920 KRABD4 ENSG00000272869 TMEM18-DT CHD9NB ENSG00000230310 VAV2 ADAMTS18 AL031280.1 ZNF443 ENSG00000280173 ENSG00000280083 FNDC3A ENSG00000225253
DDX53 GLB1L ZNF629 AP000347.2 AD001527.1 FHL3 STX16 YPEL2 ENSG00000226048 ENSG00000258224 AL451164.1 ENSG00000275386 ZNF366 LOC124904072 FENDRR RBM4B FAM184B GIMAP4 OPRK1 AC010761.4 RPL26P13 ERV3-1 EGFLAM-AS4 GTPBP2 SH2B1
ENSG00000254233 LOC124902568 AC092944.1 MS4A5 AC004147.1 CFAP92 MTRES1 AC015688.6 PANK4 ENSG00000226014 RNF216 AC009396.2 MIR3173 TMEM18 NANOS1 ENSG00000228238 CLIC1 PORCN-DT MIR6514 MIR7977 RP1L1 ENSG00000230098 KALRN RNU2-53P NAA20
EYA4 NPHP3-AS1 AL135818.2 SMCR2 LMO7-AS1 IER5L SNORA72 ANKRD17 MIR6804 ANKRD11-DT RPL7AP81 RAD51D GABRA5 AGER WFDC1 GRK2 TSNAX OSBPL8 SSH2 ENSG00000262728 AC004918.1 CELSR2 AC084125.1 ENSG00000277859 TMEM94
RETREG3 RN7SL385P TDRKH-AS1 GTF2B ENSG00000231154 TREML3P DCPS AC051619.7 OR6P1 FZD5 MROH8 KCNJ15 WASHC3 DDX18P2 GP9 ADIPOQ-AS1 SLC17A2 MUC4 IMP3P2 ENSG00000260352 ENSG00000234036 CCDC174 AKR1C4 RNU6-1045P ANKRD10
CADM1 AMZ2 FBXO28 ENSG00000262810 MRPS10P1 ZNHIT3 ENSG00000256557 TCHP CDC42EP3 DPP9 AL139254.1 ENSG00000232455 COBL CEP250 CHSY1 ERI1 PPP1R12B TXNDC15 AL157400.5 WDR88 CINP AC010761.2 FOXK1 BCAS3 ENSG00000253049
CCL27 TAX1BP1 MIR4734 RPL15P1 HNRNPF LINC00862 ENSG00000140650 ZNF813 ARHGAP12 DOLK NPAS1 CYSRT1 PSMD13 ENSG00000279227 DCAF8 UGT2A3P7 ENSG00000259023 ENSG00000256292 RNA5SP367 GABRA1 ENSG00000224312 RNU6ATAC39P Z97192.1 AC005519.1 MYH10
ACSBG1 MT-TL2 LANCL1 ENSG00000219375 FLJ13224 RDH14 CCT8 KRT18P59 KRT8P46 ENSG00000232696 ADCY6 AC015908.2 ALOX15 CR1L C16orf86 AC055716.3 SPC24 MIR148A C5 SPOCD1 LINC02172 MED10 MIR3163 UPRT RN7SKP9
AP003170.4 ENSG00000237499 ENSG00000227910 CNBD1 C16orf95-DT NDST2 RPL32P23 TMEM123-DT MCMBP DHRS7 PPP2R5CP HHIP-AS1 MGC16275 ACACB LMAN2 CALB2 LHFPL5 PXN SCARNA4 ANKS1B C20orf204 ZMYM2 MIR548AG1 RNU6-153P PATE1
PPP1R3E FNDC7 XNDC1N SLC12A7 BEND5 ENSG00000188985 KIAA1143 AL139807.1 MIR3976HG ENSG00000263482 MIR378A DNAJC4 AL354919.2 LINC01914 GMFG ECHDC1 LOC283683 FYB1 RPLP1P3 AP001439.1 OSBPL10 LINC01625 POT1 THY1 RARS1
MIR616 ENSG00000233575 COG2 ALAD THOC7 SLC3A2 AC067960.1 CD274 EIF3B NCAPGP2 ENSG00000240050 LAMA1 CCDC91 ENSG00000178082 SNHG35 NWD1 ENSG00000258897 ENSG00000237021 PYCARD-AS1 ENSG00000266501 ENSG00000264340 PRSS51 ENSG00000277809 AC012508.1 TTTY16
PARGP1 CLEC4OP ZFPL1 BNIP3P40 MAP7 SLC37A4 RHBDF1 BRF1 RPRD2 HIST1H3C C5orf52 SLC25A39 C3orf86P ENSG00000255533 PBX1 CCDC71L AL020996.1 ENSG00000230932 ENSG00000249096 MARCO CYP2U1 EXOC3 RNU5E-4P IGLV3-21 RPL31P58
ENSG00000230953 ENSG00000268465 HERC3 LOC124903770 AC073218.1 C1QTNF6 CALCB BMX ENSG00000267475 ARPC1A AC012464.3 ST3GAL3 LOC124900202 GPC6-AS1 RUFY1 NCAN CEP131 EIF4A1P7 PLXNB1 ENSG00000205464 FAIM2 PCDHB18P AL132857.1 PHIP ARB2A
ERICH5 LINC02547 RPL21P129 ZNF550 RUNDC1 HLTF ZNF552 CEDORA ENSG00000229938 LINC02014 ENSG00000261666 MIR8075 HSPA1A MRPL53P1 TPGS1 HOXB6 RPS24 AC093152.1 ENSG00000259196 HAUS1 KIAA1191P1 PLCB3 AC007272.1 FRG1CP RNF213
EIF2AK3-DT LINC01089 NECTIN4 TRAPPC13 PSPH TEX54 FAM184A ATP6V0A1 ENSG00000223485 LOC100422106 F12 AC053503.5 AL353622.2 RPL22 AL133520.1 ENSG00000267348 ENSG00000250622 ENSG00000276189 ENSG00000279805 ENSG00000272146 OR5B15P PDXDC2P-NPIPB14P ENSG00000228522 POU2F3-AS1 SPRYD7
CD244 ENSG00000258253 AC005324.5 SLC25A10 ENSG00000283162 ZNF433-AS1 AL512306.3 DCSTAMP CROCCP2 PTPN22 ENSG00000274150 CACNB4 AL157413.1 RNA5SP113 ENSG00000232096 AKIRIN1 ENSG00000226054 RFC1 RNU2-33P AL450344.3 FAM185A ZNF195 ENSG00000267001 GHRH ENSG00000269145
AKTIP AC006460.1 GNAI3 HLX-AS1 CBY1 GRM2 AL359081.1 RNU6-450P ENSG00000231397 MYO3B ANAPC1 ENSG00000233695 ENSG00000231395 BARX1-DT RPL13AP6 RN7SL81P RN7SL679P HEATR5A-DT SNORA73B DUSP13B ENSG00000270433 LRRC63 ABI2 AL133215.1 ADORA2B
FAM131A UBE2DNL IRF4 SNORD82 SOS2 EMC8 NSL1 FAM110B CNPY3 UQCC4 SNRNP200 MST1R AL662884.1 HERC2P2 TESK1 AC005863.1 RNU6-218P ENSG00000278911 SCP2 PAWR AFF4 ENSG00000277755 PPP5C PIGU MT-TH
ENSG00000243295 SMO LOC124902108 HESX1 AC106886.3 AL132712.1 ENSG00000183586 AC008705.2 AC022367.1 CYB5R4 AC004754.1 CHST8 NOD2 TRIML2 APOA1 IGBP1 ENSG00000283618 ENSG00000261295 BSCL2 RNU1-74P ENSG00000259054 ICA1L ABLIM3 ZBTB24 MRAS
DUSP19 ENSG00000230053 ZNF334 BEX5 PTRHD1 TRDV2 LOC105370802 CCBE1 ADAM33 TOMM7 MIR7-3HG LOC100131785 ATP5MG AC124066.1 AC093249.2 RNA5SP221 TUBE1 H2AC25 ENSG00000273129 BMPR1A RNU6-806P KCND3 TRBV13 AL604028.1 RHEX
RNU4-85P RNU6ATAC32P GLO1 CCDC121 RNA5SP454 CDC14B ENSG00000267477 ST3GAL6 RPL13AP11 RPS4XP10 KHDRBS1 AC115619.1 SLFN12 ENSG00000228034 ENSG00000279842 MYO15A GTPBP4 R3HDML-AS1 RPL5P32 RNF122 ZNF761 ENSG00000258825 AZI2 ENSG00000215296 RPL10P6
SLC12A4 ENSG00000261420 ENSG00000253798 KCNK7 MRS2 AC009090.1 LOC124904795 TTPAL AC090527.3 WDFY3 MIR4475 ENSG00000224550 EOLA2-DT POLR3E SPCS1 AC099542.1 CDH13-AS2 AC009041.3 AC007029.1 MLKL ZNF233 CD59 KIF3C TMA7B ARL4D
LINC01785 RMP24 RPS7P3 ENSG00000257489 TMEM158 MASCRNA NPM3 RPS13P8 LOC101929021 RASL10B ENSG00000281192 LRFN1 KLHL27 ENSG00000226608 GAS1RR IGLVI-63 DNAJC15 YARS1 ENSG00000277486 AC073257.1 EPPIN RTL8C RPL21P103 RCAN2 IGLV3-10
NUDT1 SPATC1L RNU6-398P IGLVVII-41-1 OLFML2B ENSG00000235822 TIA1 TNIP2 AC007333.2 RANGRF AC010983.1 CD226 PHAF1 SPATC1 ISM2 SLC35A2 SMPD1 ENSG00000232480 AC104695.4 ARMC5 MIR4478 CSGALNACT1-AS1 CCDC50 ENSG00000215452 XRCC3
ENSG00000254308 LIPH MIR1245B KLHL3 ENSG00000274944 AC017104.3 CHI3L1 FERMT2 MCU LOC107985101 VNN3P PYGL DLL1 THAP11 ENSG00000223984 ENSG00000279667 NFIA-AS2 ENSG00000233155 POLR1H TP53AIP1 AC025437.1 FLJ30679 ASNSP1 DTWD2 FLII
ATMIN SPAG8 ARAP1-AS2 LINC00427 VPS50 AC079598.1 SPINK4 NUDT10 PHYHIP GIMAP5 RNU6-1059P RP9P DNAH7 ENSG00000213160 MIR1302-4 SCAF4 SCCPDH CP CTNNBL1 ENSG00000236797 MARCHF11 RN7SKP114 ENSG00000271429 DNAAF11 ENSG00000272192

Factor: PPARG (peroxisome proliferator activated receptor gamma)
